Organism: Homo sapiens
Source: Harmonizome dataset DISEASES Text-mining Gene-Disease Association Evidence Scores
Set type: disease
Association: gene-disease associations from automated text-mining of biomedical literature
Measurement: association by text-mining

Genes (56):
- SRCIN1 (SRC kinase signaling inhibitor 1)
- TP53 (tumor protein p53)
- HMX2 (H6 family homeobox 2)
- FSCN1 (fascin actin-bundling protein 1)
- KRT20 (keratin 20)
- AMOT (angiomotin)
- MSX2 (msh homeobox 2)
- FSCN3 (fascin actin-bundling protein 3)
- FSCN2 (fascin actin-bundling protein 2, retinal)
- PCNA (proliferating cell nuclear antigen)
- ANLN (anillin, actin binding protein)
- BRDT (bromodomain testis associated)
- BLOC1S4 (biogenesis of lysosomal organelles complex 1 subunit 4)
- DLEC1 (DLEC1 cilia and flagella associated protein)
- KRT5 (keratin 5)
- GP5 (glycoprotein V platelet)
- CDKN2A (cyclin dependent kinase inhibitor 2A)
- MIB1 (MIB E3 ubiquitin protein ligase 1)
- BPIFA1 (BPI fold containing family A member 1)
- LGALS7B (galectin 7B)
- KRT13 (keratin 13)
- KRT7 (keratin 7)
- DIABLO (diablo IAP-binding mitochondrial protein)
- CSTA (cystatin A)
- CLDN11 (claudin 11)
- ACOT13 (acyl-CoA thioesterase 13)
- CST4 (cystatin S)
- KRT15 (keratin 15)
- MNX1 (motor neuron and pancreas homeobox 1)
- SETD2 (SET domain containing 2, histone lysine methyltransferase)
- TFPI2 (tissue factor pathway inhibitor 2)
- SETD1A (SET domain containing 1A, histone lysine methyltransferase)
- CCND1 (cyclin D1)
- KRT10 (keratin 10)
- BIRC5 (baculoviral IAP repeat containing 5)
- FGFR3 (fibroblast growth factor receptor 3)
- PGM1 (phosphoglucomutase 1)
- PHB1 (prohibitin 1)
- EGFR (epidermal growth factor receptor)
- DSG3 (desmoglein 3)
- MCM7 (minichromosome maintenance complex component 7)
- HAVCR1 (hepatitis A virus cellular receptor 1)
- IFNA21 (interferon alpha 21)
- GP6 (glycoprotein VI platelet)
- IFNA17 (interferon alpha 17)
- SPP1 (secreted phosphoprotein 1)
- SMARCB1 (SWI/SNF related BAF chromatin remodeling complex subunit B1)
- LGALS7 (galectin 7)
- CCL22 (C-C motif chemokine ligand 22)
- MMP2 (matrix metallopeptidase 2)
- CDKN2B (cyclin dependent kinase inhibitor 2B)
- TNS1 (tensin 1)
- GSN (gelsolin)
- PTGS2 (prostaglandin-endoperoxide synthase 2)
- BMP7 (bone morphogenetic protein 7)
- BAX (BCL2 associated X, apoptosis regulator)

Gene set: inverted papilloma
